microRNA set: Inflammatory mediator regulation of TRP channels
Species: Homo sapiens
Database: miEAA, KEGG mature

microRNAs (1152):
hsa-miR-141-3p, hsa-miR-5002-5p, hsa-miR-423-3p, hsa-miR-6873-5p, hsa-miR-938, hsa-miR-6729-5p, hsa-miR-6746-5p, hsa-miR-1304-5p, hsa-miR-202-5p, hsa-miR-4284, hsa-miR-8055, hsa-miR-650, hsa-miR-629-3p, hsa-miR-1277-5p, hsa-miR-544b, hsa-miR-548f-5p, hsa-miR-382-3p, hsa-miR-4538, hsa-miR-5703, hsa-miR-548aj-5p, hsa-miR-4716-3p, hsa-miR-1237-3p, hsa-miR-299-3p, hsa-miR-6883-5p, hsa-miR-493-5p,
hsa-miR-30c-2-3p, hsa-miR-6842-3p, hsa-miR-490-5p, hsa-miR-1202, hsa-miR-877-5p, hsa-miR-18a-3p, hsa-miR-1913, hsa-miR-4434, hsa-miR-8077, hsa-miR-766-5p, hsa-miR-6722-3p, hsa-miR-3664-3p, hsa-miR-106a-5p, hsa-miR-99a-5p, hsa-miR-6832-5p, hsa-miR-1268b, hsa-miR-18a-5p, hsa-miR-9-5p, hsa-miR-130b-5p, hsa-miR-6809-3p, hsa-miR-4524a-3p, hsa-miR-1225-3p, hsa-miR-5187-5p, hsa-miR-3941, hsa-miR-17-3p,
hsa-miR-520c-3p, hsa-miR-211-3p, hsa-miR-4317, hsa-miR-7159-3p, hsa-miR-199b-3p, hsa-miR-7113-3p, hsa-miR-4723-3p, hsa-miR-3934-5p, hsa-miR-4768-3p, hsa-miR-502-5p, hsa-miR-450a-1-3p, hsa-miR-6877-3p, hsa-miR-1228-3p, hsa-miR-4518, hsa-miR-6786-3p, hsa-miR-6868-5p, hsa-miR-6871-3p, hsa-miR-6506-5p, hsa-miR-3646, hsa-miR-488-5p, hsa-miR-6879-5p, hsa-miR-1909-3p, hsa-miR-126-3p, hsa-miR-4778-3p, hsa-miR-6124,
hsa-miR-374c-5p, hsa-miR-22-3p, hsa-miR-7703, hsa-miR-6773-3p, hsa-miR-4801, hsa-miR-520h, hsa-miR-4262, hsa-miR-4268, hsa-miR-497-5p, hsa-miR-125a-5p, hsa-miR-3187-5p, hsa-miR-5589-3p, hsa-miR-4433b-3p, hsa-miR-5588-3p, hsa-miR-1537-5p, hsa-miR-3137, hsa-miR-3152-5p, hsa-miR-548b-3p, hsa-miR-1193, hsa-miR-450a-2-3p, hsa-miR-301b-3p, hsa-miR-1250-3p, hsa-miR-152-3p, hsa-miR-585-3p, hsa-miR-6721-5p,
hsa-miR-6845-5p, hsa-miR-4514, hsa-miR-4728-5p, hsa-miR-888-3p, hsa-miR-4720-5p, hsa-miR-4447, hsa-miR-125a-3p, hsa-miR-500a-5p, hsa-miR-4757-5p, hsa-miR-1178-5p, hsa-miR-199a-3p, hsa-miR-6772-3p, hsa-miR-6877-5p, hsa-miR-425-3p, hsa-miR-3202, hsa-miR-342-5p, hsa-miR-186-5p, hsa-miR-199a-5p, hsa-miR-6128, hsa-miR-3616-5p, hsa-miR-324-5p, hsa-miR-8485, hsa-miR-106a-3p, hsa-miR-18b-5p, hsa-miR-5684,
hsa-miR-5589-5p, hsa-miR-93-5p, hsa-miR-3128, hsa-miR-6755-5p, hsa-miR-541-3p, hsa-miR-877-3p, hsa-miR-3197, hsa-miR-3665, hsa-miR-1911-5p, hsa-miR-512-3p, hsa-miR-136-5p, hsa-miR-6499-5p, hsa-miR-641, hsa-miR-6845-3p, hsa-miR-6833-3p, hsa-miR-6515-5p, hsa-miR-3622a-3p, hsa-miR-3650, hsa-miR-6867-5p, hsa-miR-5193, hsa-miR-509-3-5p, hsa-miR-1301-3p, hsa-miR-367-3p, hsa-miR-7111-3p, hsa-miR-6769b-5p,
hsa-miR-23b-3p, hsa-miR-655-5p, hsa-miR-6751-3p, hsa-miR-6134, hsa-miR-4688, hsa-miR-548aa, hsa-let-7i-5p, hsa-miR-383-5p, hsa-miR-4295, hsa-miR-6735-5p, hsa-miR-3163, hsa-miR-6754-5p, hsa-miR-338-3p, hsa-miR-520c-5p, hsa-miR-519a-5p, hsa-miR-4761-5p, hsa-miR-4676-5p, hsa-miR-891a-3p, hsa-miR-19a-3p, hsa-miR-4540, hsa-miR-6880-5p, hsa-miR-1261, hsa-miR-10a-3p, hsa-miR-4763-3p, hsa-miR-326,
hsa-miR-648, hsa-miR-627-3p, hsa-miR-135a-5p, hsa-miR-520a-3p, hsa-miR-6836-3p, hsa-miR-595, hsa-miR-329-3p, hsa-miR-548ay-3p, hsa-miR-4433a-3p, hsa-miR-1266-5p, hsa-miR-503-5p, hsa-miR-4659b-5p, hsa-miR-6073, hsa-miR-570-3p, hsa-miR-1229-3p, hsa-miR-197-3p, hsa-miR-3689b-3p, hsa-miR-4644, hsa-miR-4714-5p, hsa-miR-449a, hsa-miR-195-5p, hsa-miR-6879-3p, hsa-let-7e-5p, hsa-miR-1912-3p, hsa-miR-8065,
hsa-miR-548a-3p, hsa-miR-4651, hsa-miR-3156-3p, hsa-miR-5047, hsa-miR-6822-5p, hsa-miR-6732-3p, hsa-miR-519b-5p, hsa-miR-761, hsa-miR-3120-3p, hsa-miR-3121-3p, hsa-miR-4735-3p, hsa-miR-6734-5p, hsa-miR-6798-5p, hsa-miR-4768-5p, hsa-miR-5588-5p, hsa-miR-505-5p, hsa-miR-372-3p, hsa-miR-5685, hsa-miR-27a-3p, hsa-miR-6819-5p, hsa-miR-1285-3p, hsa-miR-4789-3p, hsa-miR-4488, hsa-miR-4452, hsa-miR-143-5p,
hsa-miR-4273, hsa-miR-320b, hsa-miR-548s, hsa-miR-3911, hsa-miR-764, hsa-miR-34a-5p, hsa-miR-381-3p, hsa-miR-4736, hsa-miR-3166, hsa-miR-4712-3p, hsa-miR-324-3p, hsa-miR-1253, hsa-miR-520e-3p, hsa-miR-3606-3p, hsa-miR-212-5p, hsa-miR-548e-5p, hsa-miR-5189-5p, hsa-miR-192-3p, hsa-miR-657, hsa-miR-502-3p, hsa-miR-3065-5p, hsa-miR-6769a-3p, hsa-miR-4668-5p, hsa-miR-374a-5p, hsa-miR-4656,
hsa-miR-1-3p, hsa-miR-6852-5p, hsa-miR-4795-5p, hsa-miR-4782-5p, hsa-miR-15a-5p, hsa-miR-5196-3p, hsa-miR-3184-5p, hsa-miR-519d-3p, hsa-miR-4803, hsa-miR-30a-5p, hsa-miR-516b-5p, hsa-miR-3130-5p, hsa-miR-6812-5p, hsa-miR-6847-3p, hsa-miR-4531, hsa-miR-616-5p, hsa-miR-6760-3p, hsa-miR-6511b-3p, hsa-miR-4508, hsa-miR-4482-5p, hsa-miR-6849-3p, hsa-miR-4660, hsa-miR-586, hsa-miR-4441, hsa-miR-4451,
hsa-miR-7112-3p, hsa-miR-583, hsa-miR-520f-3p, hsa-miR-6830-5p, hsa-miR-6808-5p, hsa-miR-6747-3p, hsa-miR-3609, hsa-miR-890, hsa-miR-6728-5p, hsa-miR-29b-2-5p, hsa-miR-149-5p, hsa-miR-3143, hsa-miR-493-3p, hsa-miR-3190-5p, hsa-miR-4650-5p, hsa-miR-4731-5p, hsa-miR-523-5p, hsa-miR-103a-3p, hsa-miR-579-3p, hsa-miR-3160-5p, hsa-miR-1227-3p, hsa-miR-548az-3p, hsa-miR-6731-5p, hsa-miR-4639-5p, hsa-miR-661,
hsa-miR-4999-5p, hsa-miR-5088-3p, hsa-miR-4516, hsa-miR-4693-3p, hsa-miR-4500, hsa-miR-6077, hsa-miR-663a, hsa-miR-494-3p, hsa-miR-4745-5p, hsa-miR-1276, hsa-miR-4303, hsa-miR-6823-3p, hsa-miR-5004-5p, hsa-miR-3659, hsa-miR-6811-3p, hsa-miR-449b-5p, hsa-miR-6086, hsa-miR-8079, hsa-miR-188-5p, hsa-miR-4274, hsa-miR-7156-3p, hsa-miR-6833-5p, hsa-miR-653-5p, hsa-miR-6792-5p, hsa-miR-5692a,
hsa-miR-7851-3p, hsa-miR-6836-5p, hsa-miR-99b-5p, hsa-miR-4802-3p, hsa-miR-29c-3p, hsa-miR-4795-3p, hsa-miR-337-3p, hsa-miR-892b, hsa-miR-708-5p, hsa-miR-943, hsa-miR-4731-3p, hsa-miR-4649-5p, hsa-miR-542-5p, hsa-miR-5002-3p, hsa-miR-6788-5p, hsa-miR-4280, hsa-miR-6884-5p, hsa-miR-150-5p, hsa-miR-1245b-5p, hsa-let-7d-5p, hsa-miR-4680-3p, hsa-miR-615-3p, hsa-miR-6765-3p, hsa-miR-6742-5p, hsa-miR-3689c,
hsa-miR-148a-5p, hsa-miR-4294, hsa-miR-4748, hsa-miR-4282, hsa-miR-4678, hsa-miR-3126-5p, hsa-miR-129-5p, hsa-miR-455-3p, hsa-miR-1288-5p, hsa-miR-302b-3p, hsa-miR-4773, hsa-miR-200a-3p, hsa-miR-6801-5p, hsa-miR-369-3p, hsa-miR-1183, hsa-miR-891b, hsa-miR-3164, hsa-miR-6890-3p, hsa-miR-6804-5p, hsa-miR-5006-3p, hsa-miR-1915-5p, hsa-miR-26b-5p, hsa-miR-181a-5p, hsa-miR-6727-3p, hsa-miR-154-5p,
hsa-miR-3177-3p, hsa-miR-6893-5p, hsa-miR-9500, hsa-miR-33a-3p, hsa-miR-664b-3p, hsa-miR-548x-5p, hsa-miR-6771-3p, hsa-miR-6873-3p, hsa-miR-3158-5p, hsa-miR-6858-3p, hsa-miR-4732-5p, hsa-miR-582-5p, hsa-miR-6778-3p, hsa-miR-4486, hsa-miR-6887-5p, hsa-miR-335-5p, hsa-miR-636, hsa-miR-4793-3p, hsa-miR-4642, hsa-miR-155-3p, hsa-miR-6781-3p, hsa-miR-30c-1-3p, hsa-let-7g-3p, hsa-miR-4539, hsa-miR-128-3p,
hsa-miR-4709-3p, hsa-miR-6079, hsa-miR-4738-3p, hsa-miR-146b-5p, hsa-miR-634, hsa-miR-548v, hsa-miR-3170, hsa-miR-500b-3p, hsa-miR-192-5p, hsa-miR-4650-3p, hsa-miR-6742-3p, hsa-miR-3180-5p, hsa-miR-302c-5p, hsa-miR-5089-3p, hsa-miR-181c-5p, hsa-miR-448, hsa-miR-3157-5p, hsa-miR-3179, hsa-miR-4799-3p, hsa-miR-208a-3p, hsa-miR-4632-5p, hsa-miR-122b-3p, hsa-miR-4789-5p, hsa-miR-6507-5p, hsa-miR-6759-3p,
hsa-miR-4420, hsa-miR-6508-5p, hsa-miR-548an, hsa-miR-181a-2-3p, hsa-miR-4717-5p, hsa-miR-6754-3p, hsa-miR-429, hsa-miR-4481, hsa-miR-6777-5p, hsa-miR-3135b, hsa-miR-4690-3p, hsa-miR-514b-5p, hsa-miR-4530, hsa-miR-526b-3p, hsa-miR-6846-5p, hsa-miR-3924, hsa-miR-34c-5p, hsa-miR-298, hsa-miR-4301, hsa-miR-5571-3p, hsa-miR-19a-5p, hsa-miR-4311, hsa-miR-608, hsa-miR-214-3p, hsa-miR-6892-3p,
hsa-miR-106b-5p, hsa-miR-302e, hsa-miR-646, hsa-miR-4735-5p, hsa-miR-660-3p, hsa-miR-196a-5p, hsa-let-7a-5p, hsa-miR-142-3p, hsa-miR-4254, hsa-miR-4762-3p, hsa-miR-140-3p, hsa-miR-19b-1-5p, hsa-miR-2115-3p, hsa-miR-4763-5p, hsa-miR-8053, hsa-miR-4524b-3p, hsa-miR-486-5p, hsa-miR-1237-5p, hsa-miR-552-3p, hsa-miR-1226-5p, hsa-miR-1304-3p, hsa-miR-30c-5p, hsa-miR-4279, hsa-miR-342-3p, hsa-miR-486-3p,
hsa-miR-767-5p, hsa-miR-5693, hsa-miR-6783-5p, hsa-miR-1233-3p, hsa-miR-513b-5p, hsa-miR-6737-5p, hsa-miR-31-5p, hsa-miR-200b-3p, hsa-miR-6875-5p, hsa-miR-125b-5p, hsa-miR-6736-3p, hsa-miR-196b-5p, hsa-miR-6511a-3p, hsa-miR-3142, hsa-miR-6894-5p, hsa-miR-6747-5p, hsa-miR-1208, hsa-miR-1343-5p, hsa-miR-495-5p, hsa-miR-371a-3p, hsa-miR-6728-3p, hsa-miR-128-2-5p, hsa-miR-658, hsa-miR-4495, hsa-miR-4704-5p,
hsa-miR-133a-3p, hsa-miR-1251-3p, hsa-miR-2276-5p, hsa-miR-323a-3p, hsa-miR-4733-3p, hsa-miR-375-3p, hsa-miR-4474-3p, hsa-miR-6856-3p, hsa-miR-3129-5p, hsa-miR-2909, hsa-miR-376b-3p, hsa-miR-1295b-3p, hsa-miR-718, hsa-miR-3689d, hsa-miR-575, hsa-miR-33a-5p, hsa-miR-6797-5p, hsa-miR-6505-5p, hsa-miR-539-5p, hsa-miR-590-3p, hsa-miR-185-5p, hsa-miR-4762-5p, hsa-miR-8067, hsa-miR-6840-3p, hsa-miR-340-5p,
hsa-miR-5587-5p, hsa-miR-203a-3p, hsa-miR-21-3p, hsa-miR-2861, hsa-miR-5683, hsa-miR-124-3p, hsa-miR-526a-5p, hsa-miR-7111-5p, hsa-miR-6510-5p, hsa-miR-4729, hsa-miR-4252, hsa-miR-483-3p, hsa-miR-3064-3p, hsa-miR-362-3p, hsa-miR-92a-3p, hsa-miR-548t-3p, hsa-miR-142-5p, hsa-miR-5089-5p, hsa-miR-924, hsa-miR-623, hsa-miR-365a-3p, hsa-miR-1976, hsa-miR-6864-3p, hsa-miR-4524a-5p, hsa-miR-654-5p,
hsa-miR-4799-5p, hsa-miR-4520-3p, hsa-miR-6866-3p, hsa-miR-6828-5p, hsa-miR-5696, hsa-miR-204-5p, hsa-miR-3151-5p, hsa-miR-6886-3p, hsa-miR-5194, hsa-miR-410-3p, hsa-miR-510-3p, hsa-miR-664a-3p, hsa-miR-4659a-5p, hsa-miR-518f-5p, hsa-miR-3127-5p, hsa-miR-6781-5p, hsa-miR-193a-3p, hsa-miR-30e-5p, hsa-miR-520g-5p, hsa-miR-302d-3p, hsa-miR-221-3p, hsa-miR-4770, hsa-miR-29a-3p, hsa-miR-3691-5p, hsa-miR-3978,
hsa-miR-7159-5p, hsa-miR-6734-3p, hsa-miR-548e-3p, hsa-miR-3689a-3p, hsa-miR-4423-5p, hsa-miR-466, hsa-miR-574-5p, hsa-miR-3123, hsa-miR-376a-3p, hsa-miR-3186-3p, hsa-miR-3652, hsa-miR-219a-5p, hsa-miR-8085, hsa-miR-612, hsa-miR-8062, hsa-miR-3680-3p, hsa-miR-888-5p, hsa-miR-501-5p, hsa-miR-4328, hsa-miR-422a, hsa-miR-143-3p, hsa-let-7b-5p, hsa-miR-6876-5p, hsa-miR-580-3p, hsa-miR-1249-3p,
hsa-miR-4329, hsa-miR-196a-3p, hsa-miR-6820-3p, hsa-miR-371b-5p, hsa-miR-4692, hsa-miR-5581-5p, hsa-miR-647, hsa-miR-6841-5p, hsa-miR-4722-5p, hsa-miR-302d-5p, hsa-miR-4304, hsa-miR-4760-3p, hsa-miR-5006-5p, hsa-miR-4534, hsa-miR-4715-3p, hsa-miR-145-5p, hsa-miR-211-5p, hsa-miR-7156-5p, hsa-miR-6819-3p, hsa-miR-1207-5p, hsa-miR-4649-3p, hsa-miR-146a-5p, hsa-miR-643, hsa-miR-96-5p, hsa-miR-6872-3p,
hsa-miR-3194-5p, hsa-miR-6821-3p, hsa-miR-744-3p, hsa-miR-345-5p, hsa-miR-30b-3p, hsa-miR-1199-5p, hsa-miR-8082, hsa-miR-7847-3p, hsa-miR-23a-3p, hsa-miR-548at-3p, hsa-miR-130a-3p, hsa-miR-1324, hsa-miR-205-3p, hsa-miR-760, hsa-miR-939-5p, hsa-miR-3916, hsa-miR-6894-3p, hsa-miR-6743-5p, hsa-miR-5698, hsa-miR-548as-3p, hsa-miR-520a-5p, hsa-miR-182-5p, hsa-miR-6795-5p, hsa-miR-149-3p, hsa-miR-5579-3p,
hsa-miR-522-5p, hsa-miR-1227-5p, hsa-miR-532-3p, hsa-miR-384, hsa-miR-3125, hsa-miR-3617-5p, hsa-miR-302a-5p, hsa-miR-744-5p, hsa-miR-6807-5p, hsa-miR-8075, hsa-miR-619-5p, hsa-miR-585-5p, hsa-miR-6821-5p, hsa-miR-6501-5p, hsa-miR-421, hsa-miR-3152-3p, hsa-miR-887-3p, hsa-miR-576-5p, hsa-miR-603, hsa-miR-509-5p, hsa-miR-100-3p, hsa-miR-3616-3p, hsa-miR-373-5p, hsa-miR-7154-3p, hsa-miR-6717-5p,
hsa-miR-411-5p, hsa-miR-4643, hsa-miR-520g-3p, hsa-miR-297, hsa-miR-5010-5p, hsa-miR-7106-5p, hsa-miR-500a-3p, hsa-miR-7160-5p, hsa-miR-4511, hsa-miR-4472, hsa-miR-19b-3p, hsa-miR-3944-5p, hsa-miR-6499-3p, hsa-miR-4695-5p, hsa-miR-6749-3p, hsa-miR-379-5p, hsa-miR-5087, hsa-miR-377-5p, hsa-miR-454-3p, hsa-miR-4722-3p, hsa-miR-4796-3p, hsa-miR-4659a-3p, hsa-miR-6088, hsa-miR-3149, hsa-miR-4480,
hsa-miR-6790-3p, hsa-miR-32-5p, hsa-miR-320a-3p, hsa-miR-7158-3p, hsa-miR-525-5p, hsa-miR-184, hsa-miR-6881-3p, hsa-miR-570-5p, hsa-miR-218-1-3p, hsa-miR-6841-3p, hsa-miR-17-5p, hsa-miR-7162-3p, hsa-miR-19b-2-5p, hsa-miR-107, hsa-miR-7114-5p, hsa-miR-4306, hsa-miR-3190-3p, hsa-miR-218-5p, hsa-miR-1249-5p, hsa-miR-25-3p, hsa-miR-3943, hsa-miR-190b-5p, hsa-miR-190a-3p, hsa-miR-181d-5p, hsa-miR-7107-5p,
hsa-miR-1910-3p, hsa-miR-504-5p, hsa-miR-34b-3p, hsa-miR-511-3p, hsa-miR-6769a-5p, hsa-miR-548aw, hsa-miR-6514-3p, hsa-miR-1914-5p, hsa-miR-1343-3p, hsa-miR-30b-5p, hsa-miR-193b-5p, hsa-miR-193a-5p, hsa-miR-215-5p, hsa-miR-3136-5p, hsa-miR-4659b-3p, hsa-miR-3148, hsa-miR-625-3p, hsa-miR-670-3p, hsa-miR-28-5p, hsa-miR-4430, hsa-miR-6825-5p, hsa-miR-519c-5p, hsa-miR-499a-5p, hsa-miR-302c-3p, hsa-miR-508-5p,
hsa-miR-4753-3p, hsa-miR-548au-3p, hsa-miR-548av-3p, hsa-miR-1207-3p, hsa-miR-4418, hsa-miR-4476, hsa-miR-921, hsa-miR-4469, hsa-miR-4325, hsa-miR-412-3p, hsa-miR-382-5p, hsa-miR-223-5p, hsa-miR-875-3p, hsa-miR-181b-3p, hsa-miR-6739-3p, hsa-miR-4456, hsa-miR-4697-5p, hsa-miR-6802-3p, hsa-miR-3920, hsa-miR-29b-3p, hsa-miR-3671, hsa-miR-598-3p, hsa-miR-1298-5p, hsa-miR-208b-3p, hsa-miR-4277,
hsa-miR-202-3p, hsa-miR-3185, hsa-miR-3529-5p, hsa-miR-1468-3p, hsa-miR-6794-5p, hsa-miR-6814-5p, hsa-miR-6848-5p, hsa-miR-3619-5p, hsa-miR-4310, hsa-miR-6838-3p, hsa-miR-7977, hsa-miR-6132, hsa-miR-642a-5p, hsa-miR-216b-5p, hsa-miR-2114-5p, hsa-miR-3189-3p, hsa-miR-1224-3p, hsa-miR-302f, hsa-miR-138-2-3p, hsa-miR-527, hsa-miR-1296-5p, hsa-miR-520d-3p, hsa-miR-4260, hsa-miR-6726-3p, hsa-miR-6862-3p,
hsa-miR-6738-5p, hsa-miR-6831-3p, hsa-miR-5591-3p, hsa-miR-4753-5p, hsa-miR-346, hsa-miR-6868-3p, hsa-miR-4791, hsa-miR-148b-3p, hsa-miR-20b-5p, hsa-miR-501-3p, hsa-miR-6504-3p, hsa-miR-513c-3p, hsa-miR-4772-5p, hsa-miR-3613-3p, hsa-miR-450b-5p, hsa-miR-5092, hsa-miR-1268a, hsa-miR-3918, hsa-miR-6720-5p, hsa-miR-100-5p, hsa-miR-7856-5p, hsa-miR-3674, hsa-miR-423-5p, hsa-miR-6513-5p, hsa-miR-5580-3p,
hsa-miR-4796-5p, hsa-miR-6762-5p, hsa-miR-6783-3p, hsa-miR-6769b-3p, hsa-miR-765, hsa-miR-1305, hsa-miR-432-5p, hsa-miR-3124-3p, hsa-miR-557, hsa-miR-4663, hsa-miR-8060, hsa-miR-4253, hsa-miR-6081, hsa-miR-665, hsa-miR-4671-3p, hsa-miR-7157-5p, hsa-miR-146a-3p, hsa-miR-6765-5p, hsa-let-7a-2-3p, hsa-miR-6511a-5p, hsa-miR-4699-3p, hsa-miR-4723-5p, hsa-miR-217-5p, hsa-miR-4774-3p, hsa-miR-607,
hsa-miR-935, hsa-miR-3622b-3p, hsa-miR-3938, hsa-miR-6813-3p, hsa-miR-4439, hsa-miR-4478, hsa-miR-4711-5p, hsa-miR-30d-5p, hsa-miR-4783-5p, hsa-miR-6851-5p, hsa-miR-4691-3p, hsa-miR-5787, hsa-miR-424-5p, hsa-miR-3926, hsa-miR-205-5p, hsa-let-7c-3p, hsa-miR-6757-3p, hsa-miR-4503, hsa-miR-619-3p, hsa-miR-593-5p, hsa-miR-3130-3p, hsa-miR-5706, hsa-miR-4717-3p, hsa-miR-5192, hsa-miR-6761-5p,
hsa-let-7c-5p, hsa-miR-302b-5p, hsa-miR-15b-5p, hsa-miR-5011-5p, hsa-miR-2682-3p, hsa-miR-5007-5p, hsa-miR-6859-5p, hsa-miR-552-5p, hsa-miR-4298, hsa-miR-3667-3p, hsa-miR-1247-3p, hsa-miR-1914-3p, hsa-miR-3662, hsa-miR-625-5p, hsa-miR-4665-5p, hsa-miR-432-3p, hsa-miR-4793-5p, hsa-miR-363-3p, hsa-miR-4454, hsa-miR-922, hsa-miR-331-3p, hsa-miR-3139, hsa-miR-425-5p, hsa-miR-487a-3p, hsa-miR-300,
hsa-miR-6885-3p, hsa-miR-5197-3p, hsa-miR-766-3p, hsa-miR-3157-3p, hsa-miR-4458, hsa-miR-4505, hsa-miR-301a-3p, hsa-miR-4777-5p, hsa-miR-573, hsa-miR-4524b-5p, hsa-miR-374b-5p, hsa-miR-187-3p, hsa-miR-6771-5p, hsa-miR-10b-5p, hsa-miR-5690, hsa-miR-8084, hsa-miR-219b-5p, hsa-miR-505-3p, hsa-miR-3606-5p, hsa-miR-4710, hsa-miR-153-5p, hsa-miR-92a-2-5p, hsa-miR-4664-5p, hsa-miR-4743-5p, hsa-miR-4755-3p,
hsa-miR-5692c, hsa-miR-103a-2-5p, hsa-miR-518a-5p, hsa-miR-1279, hsa-miR-513c-5p, hsa-miR-6780a-3p, hsa-miR-1299, hsa-miR-6785-5p, hsa-miR-6512-3p, hsa-miR-5571-5p, hsa-miR-4428, hsa-miR-4666a-5p, hsa-miR-4767, hsa-miR-1266-3p, hsa-miR-1972, hsa-miR-3614-5p, hsa-miR-6074, hsa-miR-3686, hsa-miR-4719, hsa-miR-212-3p, hsa-miR-518d-5p, hsa-miR-4436b-3p, hsa-miR-6870-5p, hsa-miR-654-3p, hsa-miR-4635,
hsa-miR-6855-5p, hsa-miR-940, hsa-miR-640, hsa-miR-548ar-3p, hsa-miR-6750-5p, hsa-miR-29a-5p, hsa-miR-6878-3p, hsa-miR-367-5p, hsa-miR-7843-5p, hsa-miR-1275, hsa-miR-4672, hsa-miR-193b-3p, hsa-miR-21-5p, hsa-miR-6784-3p, hsa-miR-518e-5p, hsa-miR-25-5p, hsa-miR-296-3p, hsa-miR-548ai, hsa-miR-613, hsa-miR-1248, hsa-miR-4718, hsa-miR-3122, hsa-miR-5584-5p, hsa-miR-4742-3p, hsa-miR-4256,
hsa-miR-5582-3p, hsa-miR-98-5p, hsa-miR-1178-3p, hsa-miR-200c-3p, hsa-miR-4778-5p, hsa-miR-1296-3p, hsa-miR-6770-5p, hsa-miR-939-3p, hsa-miR-3658, hsa-miR-6875-3p, hsa-miR-3685, hsa-miR-92b-3p, hsa-miR-6867-3p, hsa-miR-6832-3p, hsa-miR-6799-5p, hsa-miR-4525, hsa-miR-3692-3p, hsa-miR-4755-5p, hsa-miR-374b-3p, hsa-miR-6838-5p, hsa-miR-5572, hsa-miR-4482-3p, hsa-miR-485-5p, hsa-miR-1245a, hsa-miR-2117,
hsa-miR-6760-5p, hsa-miR-4318, hsa-miR-4251, hsa-miR-1294, hsa-miR-6744-3p, hsa-miR-5692b, hsa-miR-101-3p, hsa-miR-223-3p, hsa-miR-4786-5p, hsa-miR-942-5p, hsa-miR-155-5p, hsa-miR-3134, hsa-miR-3167, hsa-miR-610, hsa-miR-190a-5p, hsa-miR-7154-5p, hsa-miR-4455, hsa-miR-7-5p, hsa-miR-4682, hsa-miR-215-3p, hsa-miR-6882-5p, hsa-miR-33b-5p, hsa-let-7f-5p, hsa-miR-548g-5p, hsa-miR-887-5p,
hsa-miR-874-3p, hsa-miR-26a-2-3p, hsa-miR-3162-5p, hsa-miR-497-3p, hsa-miR-214-5p, hsa-miR-484, hsa-miR-876-5p, hsa-miR-5700, hsa-miR-26a-1-3p, hsa-miR-4297, hsa-miR-520b-3p, hsa-miR-1295b-5p, hsa-miR-589-3p, hsa-miR-4270, hsa-miR-3666, hsa-miR-1246, hsa-miR-5590-3p, hsa-miR-16-5p, hsa-miR-4436b-5p, hsa-miR-4711-3p, hsa-miR-206, hsa-miR-6834-5p, hsa-miR-302a-3p, hsa-miR-4699-5p, hsa-miR-20a-5p,
hsa-miR-3201, hsa-miR-6780a-5p, hsa-miR-550b-2-5p, hsa-miR-769-5p, hsa-miR-548ag, hsa-miR-24-3p, hsa-miR-4696, hsa-miR-4526, hsa-miR-3612, hsa-miR-3622b-5p, hsa-miR-548c-3p, hsa-miR-449c-5p, hsa-miR-126-5p, hsa-miR-548ap-3p, hsa-miR-132-3p, hsa-miR-3660, hsa-miR-567, hsa-miR-564, hsa-miR-3690, hsa-miR-1827, hsa-miR-181b-5p, hsa-miR-181d-3p, hsa-miR-496, hsa-miR-141-5p, hsa-miR-1273h-5p,
hsa-miR-548ba, hsa-miR-27b-3p, hsa-miR-6827-5p, hsa-miR-655-3p, hsa-miR-4724-5p, hsa-miR-3675-3p, hsa-miR-3183, hsa-miR-188-3p, hsa-let-7g-5p, hsa-miR-6807-3p, hsa-miR-4464, hsa-miR-6862-5p, hsa-miR-1290, hsa-miR-3672, hsa-miR-10a-5p, hsa-miR-507, hsa-miR-5682, hsa-miR-6516-5p, hsa-miR-8076, hsa-miR-668-3p, hsa-miR-3922-5p, hsa-miR-185-3p, hsa-miR-6779-5p, hsa-miR-3913-5p, hsa-miR-4512,
hsa-miR-6768-5p, hsa-miR-130b-3p, hsa-miR-6731-3p, hsa-miR-455-5p, hsa-miR-6890-5p, hsa-miR-1267, hsa-miR-376c-3p, hsa-miR-5088-5p, hsa-miR-4685-3p, hsa-miR-4448, hsa-miR-548ah-5p, hsa-miR-3929, hsa-miR-433-3p, hsa-miR-513a-3p, hsa-miR-3972, hsa-miR-548f-3p, hsa-miR-510-5p, hsa-miR-128-1-5p, hsa-miR-651-5p, hsa-miR-4680-5p, hsa-miR-5590-5p, hsa-miR-122-5p, hsa-miR-4453, hsa-miR-4668-3p, hsa-miR-181b-2-3p,
hsa-miR-4776-3p, hsa-miR-504-3p, hsa-miR-4287, hsa-miR-6793-3p, hsa-miR-1234-3p, hsa-miR-4775, hsa-miR-1226-3p, hsa-miR-4424, hsa-miR-4703-3p, hsa-miR-139-5p, hsa-miR-452-3p, hsa-miR-2116-3p, hsa-miR-4662a-3p, hsa-miR-6860, hsa-miR-335-3p, hsa-miR-542-3p, hsa-miR-2277-3p, hsa-miR-4519, hsa-miR-4726-3p, hsa-miR-6787-3p, hsa-miR-373-3p, hsa-miR-8068, hsa-miR-26a-5p, hsa-miR-6752-3p, hsa-miR-3925-5p,
hsa-miR-186-3p, hsa-miR-1252-3p
